Organism: Mus musculus
Source: Gene Ontology annotations
Aspect: biological process
Evidence codes: IEA electronic annotation; IGI genetic interaction; IMP mutant phenotype

Genes annotated directly (6):
- Nodal (nodal growth differentiation factor): acts upstream of or within, IGI with Tgif1 PMID:20040491; IGI with Tgif2 PMID:20040491
- Tgif1 (TGFB-induced factor homeobox 1): acts upstream of or within, IGI with Tgif2 PMID:20040491; IGI with Nodal PMID:20040491 | involved in, IEA
- Poglut1 (protein O-glucosyltransferase 1): involved in, IMP PMID:26496195
- Tgif2 (TGFB-induced factor homeobox 2): acts upstream of or within, IGI with Tgif1 PMID:20040491; IGI with Nodal PMID:20040491 | involved in, IEA
- Hnf4a (hepatic nuclear factor 4, alpha): acts upstream of or within, IMP PMID:7958910
- Crb2 (crumbs family member 2): involved in, IMP PMID:26496195

Further genes annotated to more specific terms (8):
Foxa2, Lhx1, Osr1, Osr2, Otx2, Rack1, Scx, Tenm4

GO term: regulation of gastrulation
Any process that modulates the rate or extent of gastrulation. Gastrulation is the complex and coordinated series of cellular movements that occurs at the end of cleavage during embryonic development of most animals.
Identifier: GO:0010470
Parent terms: is a regulation of anatomical structure morphogenesis; is a regulation of embryonic development
Regulates: regulates gastrulation
Child terms with annotated genes: positive regulation of gastrulation (8)
